Organism: Mus musculus
Source: miEAA, GO Annotations indirect mature

microRNAs (5):
- mmu-miR-133a-3p
- mmu-miR-206-3p
- mmu-miR-30e-5p
- mmu-miR-124-3p
- mmu-miR-1a-3p

microRNA set: lagging strand elongation (GO:0006273)
